Organism: Gallus gallus
Source: Gene Ontology annotations
Aspect: biological process
Evidence codes: IBA biological aspect of ancestor; IDA direct assay; IEA electronic annotation

Genes annotated directly (4):
- TPO (thyroid peroxidase): involved in, IEA; IBA
- TG (thyroglobulin): involved in, IBA; IEA
- CTSB (cathepsin B): involved in, IEA
- DIO2 (deiodinase, iodothyronine type II): involved in, IDA PMID:12270789

GO term: thyroid hormone generation
The formation of either of the compounds secreted by the thyroid gland, mainly thyroxine and triiodothyronine. This is achieved by the iodination and joining of tyrosine molecules to form the precursor thyroglobin, proteolysis of this precursor gives rise to the thyroid hormones.
Identifier: GO:0006590
Parent terms: is a thyroid hormone metabolic process
